Organism: Saccharomyces cerevisiae
Source: Enrichr library PPI Hub Proteins
Set type: proteins that physically interact with the named protein or belong to its complex
Resource: http://amp.pharm.mssm.edu/X2K

Genes (996):
AAP1, ABF2, ABZ2, ACC1, ACF4, ACH1, ACK1, ACP1, ACT1, ADE1, ADH7, ADK2, ADR1, ADY3, AFG1, AFG3, AGP2, AHA1, AIM2, AIM23, AIM3, AIM45, ALA1, ALG1, ALG11,
ALG8, ALY2, AMN1, ANT1, APA1, APA2, APC11, APC4, APE2, APL2, APL5, APM1, AQR1, ARA1, ARC1, ARE1, ARE2, ARG3, ARG4, ARO1, ARP3, ARR3, ASE1, ASF1, ASF2,
ASG7, ASI1, ASK10, ASN2, ASR1, AST2, ATF1, ATG11, ATG14, ATG16, ATG17, ATG18, ATG19, ATG23, ATG32, ATG4, ATM1, ATP2, ATP25, ATP5, AUS1, AVO1, AVT6, BAP3, BAT2,
BBC1, BCK1, BDH2, BEM2, BEM4, BET3, BET4, BFR2, BI2, BIT2, BLM10, BNA3, BNI1, BNI4, BNR1, BOI1, BOI2, BOS1, BPH1, BPT1, BRE1, BRE2, BRL1, BRN1, BRR2,
BRX1, BSC6, BSD2, BSP1, BST1, BTS1, BUB1, BUD2, BUD22, BUD27, BUL1, BZZ1, CAB1, CAM1, CAN1, CAR2, CAT2, CBF5, CBK1, CBP1, CBR1, CBS2, CCE1, CCL1, CCP1,
CCR4, CCT3, CCT4, CCT8, CCZ1, CDC12, CDC14, CDC15, CDC19, CDC21, CDC24, CDC25, CDC33, CDC37, CDC39, CDC48, CDC5, CDC50, CDC73, CDC9, CEF1, CET1, CEX1, CFD1, CFT1,
CFT2, CHD1, CHL1, CHS3, CHZ1, CIN8, CIT1, CKA1, CKA2, CKB1, CKS1, CLU1, CNA1, CNS1, COS2, COS6, COX10, COX16, CPR3, CPR4, CPR6, CPR7, CPS1, CRM1, CSF1,
CSR1, CSR2, CST9, CTF19, CTF3, CTF4, CTI6, CTK2, CUE5, CWC15, CWC21, CWC22, CWC27, CWH41, CYB2, CYC2, CYS4, CYT2, DAL5, DBP2, DBP8, DCG1, DDI1, DDR2, DET1,
DFR1, DGA1, DGR2, DIA2, DIN7, DNA2, DNF2, DNF3, DNL4, DON1, DOP1, DPB2, DPS1, DRS2, DSE3, DSL1, DSN1, DSS1, DST1, DUG2, DUN1, DUS3, DUS4, EAF1, EBS1,
ECI1, ECM16, ECM18, ECM2, ECM22, ECM25, ECM29, ECM5, ECT1, EFM1, ELA1, ELF1, EMP70, ENO1, ENO2, EPS1, EPT1, ERG10, ERG11, ERO1, ERR3, ERV46, ESA1, ESBP6, ESC1,
ESF2, ESP1, EST1, EXG2, EXO1, FAB1, FAR11, FAR3, FAR7, FAS2, FAT1, FCP1, FES1, FIP1, FKS1, FKS3, FLC1, FMO1, FMP40, FMT1, FOL1, FOL2, FPR3, FRA1, FRS2,
FUN26, FUN30, GAL1, GAS1, GAS5, GBP2, GCN1, GCN2, GCN3, GCN5, GDA1, GDB1, GEF1, GET4, GFA1, GIC2, GIN4, GIP2, GIP3, GIS1, GLN4, GLO2, GLT1, GMH1, GND1,
GPM1, GPP1, GPT2, GRE3, GRX1, GRX5, GSH1, GSH2, GSY1, GTB1, GTO1, GTR2, GTT1, GTT3, GUK1, GVP36, GYP1, HAM1, HAP1, HAT1, HCA4, HCH1, HCM1, HDA2, HDA3,
HEH2, HEM12, HER1, HFA1, HGH1, HHT1, HIR2, HIS6, HLR1, HMS1, HMS2, HNM1, HNT1, HO, HOG1, HOP1, HOS3, HPR1, HRB1, HRD1, HRQ1, HRT1, HRT3, HSC82, HSH155,
HSP10, HSP31, HSP42, HSP60, HSP78, HST4, HTB1, HTS1, HUA2, HXT1, HXT10, HXT17, HXT5, ICT1, IDH2, IDP3, IES2, IKI3, ILS1, ILV3, ILV5, IMH1, IML1, INM1, INN1,
INO80, INP51, INP52, INP54, IPP1, IRA1, IRC10, IRC20, IRC24, IRE1, ISU2, ISW1, ISW2, ITC1, IZH2, IZH4, JNM1, KAE1, KCC4, KCS1, KEL1, KGD1, KIP1, KOG1, KSS1,
KTR1, KTR4, LAA1, LAC1, LAM1, LEU1, LIP2, LPD1, LRG1, LRS4, LSC1, LSM12, LST4, LTE1, LYP1, LYS12, LYS21, LYS5, MAD1, MAG2, MAK21, MAK5, MAL11, MAS1, MBB1,
MBP1, MCM2, MCM3, MCX1, MDH2, MDH3, MDM32, MDM36, MDS3, MDV1, MEC1, MED7, MES1, MET12, MET14, MET18, MET6, MFM1, MHP1, MIC27, MIG1, MIG3, MIM1, MLC2, MLP1,
MLP2, MMS1, MMS22, MNN1, MNT3, MNT4, MOD5, MOG1, MON1, MON2, MOT3, MPH1, MPH3, MPP10, MRD1, MRE11, MRF1, MRM2, MRP1, MRP2, MRP21, MRPL10, MRPL3, MRPL36, MRPS18,
MRPS28, MRPS5, MSB1, MSB4, MSC3, MSD1, MSE1, MSH1, MSH4, MSH6, MSN2, MSN5, MSS116, MSS18, MSS51, MTD1, MTH1, MTR10, MTR4, MUD2, MUM2, MUP1, MUP3, MVP1, MYO1,
MYO2, MYO4, NAM9, NAT1, NCP1, NDT80, NET1, NGL2, NIF3, NIP1, NIP100, NIT3, NMD2, NMD5, NOC2, NOG2, NOP15, NOP4, NOP56, NOP7, NOP8, NPL6, NPT1, NSE4, NSP1,
NTO1, NUP133, NUP157, NUP159, NUP192, NUP57, NUS1, OGG1, OKP1, OLA1, OLE1, OPI1, OSH2, OSH6, OSM1, OSW2, OXP1, PAB1, PAT1, PAU12, PCI8, PCL6, PDC6, PDH1, PDR15,
PDR16, PDR3, PDS1, PDS5, PDX1, PDX3, PEP12, PEP3, PEP7, PEP8, PET111, PET130, PET494, PET8, PET9, PEX10, PEX11, PEX13, PEX14, PEX28, PFA3, PFK26, PGK1, PHM6, PHM7,
PHO80, PHO85, PHO86, PIG1, PIH1, PIK1, PKC1, PKH1, PKH3, PKR1, PLM2, PLP2, PMD1, PNC1, PNP1, POL12, POL31, POL32, POL5, POP2, POS5, POT1, PPM2, PPN1, PPT1,
PRD1, PRE2, PRM1, PRM4, PRO1, PRO2, PRP19, PRP2, PRP22, PRP40, PRP45, PRP5, PRP8, PRR1, PRS3, PRT1, PSF2, PSK1, PSK2, PSY1, PTC4, PTC5, PUF2, PUF6, PUS1,
PUS2, PUT1, PUT2, PUT4, PWP1, PWP2, PYC2, PYK2, QDR1, QRI7, RAD1, RAD10, RAD16, RAD17, RAD2, RAD34, RAD4, RAD5, RAD50, RAD51, RAD9, RAS1, RAT1, RAV2, RAX1,
RBD2, RBG1, RCF1, RCK2, RCL1, RCY1, RDH54, RDS2, RET1, RFA1, RFC2, RFC3, RGC1, RGD1, RGR1, RIB1, RIF1, RMD5, RML2, RNA14, RNH70, RNR4, ROT1, RPA2, RPB2,
RPC34, RPC40, RPF2, RPG1, RPL15B, RPL18A, RPL19A, RPL25, RPL3, RPL37A, RPL42A, RPL6A, RPN1, RPN13, RPN3, RPN5, RPN7, RPP1, RPS0B, RPS7B, RPS9A, RPT5, RPT6, RRD2, RRF1,
RRN5, RRP17, RRP36, RRP4, RRP43, RRT12, RRT13, RSC2, RSC3, RSC4, RSC8, RSF2, RSR1, RTG3, RTS2, RTS3, RTT103, RVB1, RVB2, RVS167, SAC7, SAM2, SAM4, SAP185, SAP30,
SAW1, SAY1, SBA1, SBE22, SCC2, SCH9, SCL1, SCM3, SCM4, SCP1, SCP160, SDH1, SDL1, SEC15, SEC27, SEC28, SEC8, SEI1, SEN1, SER1, SER2, SET6, SFC1, SFI1, SFT1,
SGF11, SGM1, SGS1, SHC1, SHE4, SHG1, SHO1, SHP1, SHQ1, SIN3, SIN4, SIP2, SIP3, SIR2, SIR4, SIS1, SIT1, SIW14, SKG3, SKI2, SKI3, SKI7, SLF1, SLH1, SLN1,
SLT2, SLX8, SLX9, SMA2, SMC1, SMC2, SMC3, SMC4, SMC5, SMC6, SMI1, SMK1, SMY2, SND3, SNF1, SNT2, SNU114, SOF1, SOL3, SOR1, SOR2, SOV1, SPC110, SPC29, SPC3,
SPG4, SPL2, SPO14, SPO21, SPO22, SPO71, SPO74, SPP382, SPS22, SPT21, SPT5, SPT6, SRB5, SRP101, SRP72, SRT1, SSA1, SSA2, SSA3, SSA4, SSB1, SSB2, SSE1, SSE2, SSK2,
SSK22, SSL2, SSN8, SST2, SSZ1, STB3, STB4, STE11, STE6, STH1, STI1, STS1, STT3, SUA7, SUB2, SUI2, SUI3, SUM1, SUP35, SUP45, SUR2, SVP26, SWA2, SWD2, SWI1,
SWI3, SWI4, SWP82, SWR1, TAF2, TAF3, TAF5, TAF7, TAH1, TAM41, TAN1, TAO3, TAP42, TBS1, TCB1, TCB2, TCB3, TCP1, TDH2, TDH3, TEF1, TFA2, TFB3, TFC3, TFC6,
TGL2, THI13, THI72, TIF1, TIF3, TIF6, TIM10, TLG2, TMA108, TOM1, TOM22, TOP1, TOP3, TOR1, TOR2, TPA1, TPK1, TPM1, TPO4, TPO5, TRI1, TRK1, TRK2, TRM5, TRS120,
TRS130, TRS65, TRS85, TRZ1, TSC11, TSC13, TSR4, TTI1, TUB3, TUM1, TUP1, TVP23, TYS1, TYW1, UBA1, UBC6, UBC7, UBP10, UBP15, UBP2, UBP3, UBP7, UBX2, UBX7, UFD2,
UGP1, UIP3, UIP5, UPC2, URA2, URA3, URA8, USO1, UTH1, UTP10, UTP13, UTP20, UTP22, UTP6, VAC17, VHS3, VID24, VIK1, VMA1, VMA4, VOA1, VPS3, VPS33, VPS35, VPS36,
VPS5, VPS55, VPS62, VPS72, VPS8, VTC2, VTC3, VTC4, VTH2, WAR1, WHI5, WRS1, WSC2, WTM2, XRN1, XRS2, XYL2, YAP3, YAP7, YAT2, YBT1, YCF1, YCK1, YCS4, YDJ1,
YEA6, YEH2, YFT2, YHC1, YIP3, YIP5, YJU3, YLF2, YML6, YPP1, YPT1, YPT31, YPT53, YPT7, YRA1, YRB2, YRM1, YSH1, YTA12, YTA7, ZWF1

Set: HSP82
